# FYN (FYN proto-oncogene, Src family tyrosine kinase)

Organism: Homo sapiens
Source: KEA3, STRING.bind library
Content: physical partners from STRING

Interacting proteins (303):
A1BG-AS1, ABL1, APBB1IP, APP, ARAF, ARHGAP32, ARHGAP33, ARHGAP35, ARHGEF2, ARHGEF7, B2M, BCAR1, BCL3, BDNF, BIRC6, BLK, BLNK, BRAF, BTK, CAPN2, CASK, CAV1, CBL, CBLB, CBLC,
CD247, CD28, CD2AP, CD36, CD3D, CD3E, CD3G, CD4, CD44, CD5, CD80, CD86, CD8A, CD8B, CDC42, CDK5, CDK5R1, CHL1, CRK, CRKL, CRMP1, CSK, CTLA4, CTTN, DAB1,
DCC, DIAPH1, DIAPH2, DIAPH3, DLG4, DLG5, DOCK1, DOCK3, DPYSL2, DPYSL3, DPYSL4, DPYSL5, EFNA5, EFNB1, EFNB2, EFNB3, EGFR, ELMO1, EPHA3, EPHA4, EPHA5, EPHA6, EPHA7, EPHB1, EPHB2,
EPHB3, EPHB4, EPHB6, EPOR, ERBB2, ERBB3, ERBB4, ESR1, FARP2, FASLG, FCER1A, FCER1G, FER, FES, FGFR1, FGFR2, FGFR3, FGFR4, FGR, FLT1, FLT4, FN1, FYB1, GAB2, GAB4,
GIT1, GIT2, GJA1, GP6, GRAP, GRAP2, GRAPL, GRB2, GRB7, GRID2IP, GRIN1, GRIN2A, GRIN2B, GRIN3A, GRIN3B, GRM1, GRM5, GZMA, HCK, HLA-A, HLA-DRA, HLA-DRB1, HLA-E, HNRNPA2B1, HNRNPK,
HRAS, HSP90AA1, HSP90AB1, HTR6, IGDCC3, IL10, IL2, IL2RB, IL2RG, INPPL1, IRS1, ITGA1, ITGAV, ITGB1, ITGB5, ITK, JAK1, JAK2, JAK3, KDR, KIRREL1, KIRREL3, KIT, KLRC2, KLRD1,
KRAS, LAT, LCK, LCP2, LNX1, LRIT1, LRIT3, LRP8, LYN, MAGI3, MAP2K1, MAP2K2, MAP2K5, MAP2K7, MAP3K11, MAPK1, MAPK11, MAPK3, MAPK8, MAPK8IP3, MAPT, MATK, MPIG6B, MS4A2, NCAM1,
NCK1, NCK2, NEDD9, NEO1, NGEF, NPHS1, NRAS, NRG1, NRP1, NTF3, NTF4, NTN1, NTRK1, NTRK2, PAK1, PAK2, PAK3, PATJ, PCDH11X, PCDHA4, PDGFB, PDGFRB, PDZD2, PIK3CA, PIK3CB,
PIK3CD, PIK3R1, PIK3R2, PIK3R3, PLCG1, PLCG2, PLXNA1, PLXNA2, PLXNA3, PLXNA4, PPP2CA, PPP2CB, PRNP, PTEN, PTK2, PTK2B, PTPN11, PTPN12, PTPN21, PTPN22, PTPRA, PTPRC, PTPRD, PTPRE, PTPRF,
PTPRQ, PTPRS, PTPRZ1, PXN, RAC1, RAC2, RAC3, RAF1, RAP1A, RAP1B, RASA1, RELN, RET, RHOD, RHOF, RND1, RRAS2, SDC3, SEMA3A, SGK3, SH2B2, SH2D1A, SH3GL1, SHB, SHC1,
SHC2, SHC3, SHC4, SKAP2, SOS1, SOS2, SPHK1, SPTA1, SPTAN1, SPTB, SPTBN1, SPTBN2, SPTBN4, SPTBN5, SRC, STAT1, STAT3, STAT5A, STAT5B, STK11, SYK, TGFB1I1, TIAM1, TJP1, TJP2,
TNK2, TRAF2, TRAF6, TRAP1, TREM2, TRPC6, TXK, TYMP, TYRO3, TYROBP, UNC119, UNC5C, VAV1, VAV2, VAV3, VCL, VEGFA, VLDLR, WAS, WASL, YES1, YWHAB, YWHAE, YWHAG, YWHAH,
YWHAQ, YWHAZ, ZAP70
